Gene group: Metaxins (MTX)
Species: Homo sapiens
Database: HGNC gene groups
Description: References: PMID:26477565.
Identifier: HGNC group 1682
Parent terms: subgroup of Mitochondrial sorting and assembly machinery complex

Members (3):
- MTX1 (metaxin 1)
- MTX2 (metaxin 2)
- MTX3 (metaxin 3)
